# ZNF865 (zinc finger protein 865)

Organism: Homo sapiens
Source: ChEA3 tissue library, endocrine glands
Content: genes co-expressed with the factor in samples of this tissue

Co-expressed genes (300):
PIP5K1C, ZNF768, PRKCSH, SDF4, RAB11B, PRR14, CENPB, USF2, AGAP3, TLE5, FBRS, ZNF784, SART1, CPTP, SORBS3, ZNF575, GNL1, PPARD, ZER1, EIF3C, GIT1, RAB11FIP3, CSNK1D, DNAJB2, F8A1,
PTMS, FKBP8, CAPNS1, SSH3, CDIPT, RING1, HIRIP3, HNRNPUL2, KRTCAP3, TICAM1, RAB25, LMTK3, AKT1, TNFSF12, SH2B2, XXCOS-LUCA11.5, AP1M2, IGSF8, FIZ1, OGFR, HNRNPA0, PRR12, PPP1R11, NFKBIL1, ABHD8,
LSR, SCAF1, ELMO3, METRNL, FBXL16, ZBTB4, ATN1, PCGF2, PXN, FLOT1, AXIN1, GNB2, PPDPF, CCNO, SSBP4, PTPA, CIC, SIGIRR, MAP3K11, CAMSAP3, PPM1J, SACK1H, ZBTB42, ADGRL1, ZMIZ2,
U2AF2, SPRYD3, ABHD17A, SH3GLB2, CTSZ, CSNK1G2, ZDHHC8, UCK1, DDAH2, SETD1B, ARL8A, AGPAT1, HDAC7, AGPAT2, SHKBP1, SF3A2, FOXP4, TNK1, SMPD2, TEAD3, DYNC2I2, PIGQ, CDK11B, SLC25A23, TMEM129,
ZNF428, TCEAL3, TAF15, ATXN7L3, ABTB1, GSDMD, TMEM259, PRRC2A, KDF1, HRAS, FBXO44, NSMF, RALY, RNF187, LPAR2, GTPBP6, CRB3, INTS1, ARTN, P3H3, PKN1, CEP170B, NFIC, TNIP2, CCDC92,
PHF1, PICK1, AIP, CNKSR1, CCHCR1, ZBTB22, SUPT5H, GTF2F1, CDK16, TAF6, TBL3, FBXW4, SHC2, DDR1, RNPEPL1, TEX261, MGAT4B, TTC9, ABHD16B, RETREG2, GAA, ORMDL3, PRR36, TMEM238, CBX7,
CD164L2, PRSS8, ODAD4, ZNF837, ZNF467, ITPK1, DNASE2, ARSA, NKX2-8, MEF2D, NUDT8, DCST2, CLDN7, CYGB, GMIP, NUCB1, ABHD14B, COXFA4L2, STXBP2, DVL1, GGT7, SH3GL1, KDELR1, ZFPM1, TRIM8,
DVL3, RAI1, PCBP4, TMEM125, TMEM121, SOX18, ATP13A1, LRCH4, RP11-848P1.7, ZNF579, PDE4A, PERP, ABHD12, ENTPD2, MOB2, TMEM184B, C3orf36, CDK18, TMEM54, EML3, PLEKHA4, GRIK5, TMEM214, PPP1R12C, ARF3,
MINK1, NR1H2, ZNF524, ZNF219, FLOT2, CD151, NINJ1, PFKL, CTDNEP1, TFE3, SPINT1, MFSD6L, SH2B1, TRIM47, RUSF1, HOMER3, HMCES, PRKAR1B, CAPN1, GRINA, MPND, REXO4, TMEM141, SERINC2, MXD4,
VAMP8, VANGL2, B3GALT6, BCL2L2, CLDN4, GPR108, LINGO1, DAB2IP, CA11, PFDN6, CEP131, GSK3A, TSPAN9, SYCE1L, DAP, ABCA3, PYGO2, NELFB, ST14, RNF224, XAB2, PCSK1N, PPP2R5B, UBALD2, MYO1C,
SLC39A7, DMTN, DRAP1, CHMP6, MIR1199, CTBP1, NHERF2, PPP6R1, CTXN1, TGFB1, WFDC2, ADAP1, GIPC1, TCF3, MAPK11, N4BP3, ZNF513, RTN4R, AC006449.1, AC006449.2, NOXA1, PITPNM1, RPS6KA1, CCDC106, CDC42EP5,
RXRA, AC072052.7, CHPF, ZNF580, LEMD2, NAGA, TELO2, UPF1, GPR27, STAT6, PPM1M, APH1A, TRIR, GLIS2, TPRG1L, ADAM15, EMD, PRKRIP1, TRIM26, GNAI2, CLSTN3, DTX3, SLC38A10, SLC12A4, GIPC3
